post-embryonic appendage morphogenesis (GO:0035120)
Drosophila melanogaster, FlyEnrichr library GO Biological Process 2018

Set type: genes annotated to a Gene Ontology biological process

Genes (140):
al, alph, aos, ap, ara, ash2, ast, babo, Bap170, bi, bowl, brk, brm, bs, btd, Bx, by, C15, cg, CG30456, CG42674, Chd1, Chi, cnk, cos,
crol, CSN8, ctp, Cul3, cv-2, D, Dad, dally, Delta, Dok, dpp, Dr, Drak, drk, ds, Duox, dve, dy, e(y)3, EcR, ed, Egfr, emc, Exn, fbl,
Fhos, flw, fng, fog, frc, fry, ftz-f1, Galphas, Gclc, GEFmeso, Gug, Hs3st-B, hyx, if, jumu, kn, ksr, lbe, lbl, lft, Lim1, ltl, m, Mad, mam,
Med, mirr, mor, Mrtf, msk, mwh, MYPT-75D, N, neur, nmo, osa, p38b, Pak, pan, Pcyt1, Pka-C1, Pka-C3, pnt, polybromo, Poxn, Ppat-Dpck, Ppcs, Pura, Raf, rept,
rho, Rho1, RhoGAP15B, RhoGAP16F, RhoGAP19D, RhoGAP54D, RhoGAP5A, RhoGAP68F, RhoGAP71E, RhoGAP92B, RhoGEF64C, rl, rn, S, sax, sbb, sd, Ser, shn, SMC3, Smox, Sos, Sp1, spi, Src42A,
Stat92E, Stim, svr, TfAP-2, tnc, trc, trio, Trl, Ubx, unk, vg, vn, wls, wmd, zfh2
